GO0043254 regulation of protein complex assembly
Homo sapiens, miEAA, miRWalk GO mature

microRNAs (17):
- hsa-miR-222-3p
- hsa-miR-23a-3p
- hsa-miR-183-5p
- hsa-miR-92a-3p
- hsa-miR-215-5p
- hsa-miR-192-5p
- hsa-miR-149-5p
- hsa-miR-335-5p
- hsa-miR-193b-3p
- hsa-let-7b-5p
- hsa-miR-671-5p
- hsa-miR-21-5p
- hsa-miR-16-5p
- hsa-miR-615-3p
- hsa-miR-484
- hsa-miR-1296-5p
- hsa-miR-103a-3p
